Organism: Rattus norvegicus
Source: Alliance of Genome Resources disease annotations
Evidence codes: IEA electronic annotation

Associated genes (3):
- Evc (EvC ciliary complex subunit 1): implicated via orthology, IEA based on EVC (Hsa), Evc (Mmu)
- Evc2 (EvC ciliary complex subunit 2): implicated via orthology, IEA based on EVC2 (Hsa); IEA based on EVC2 (Hsa), Evc2 (Mmu)
- Wdr35 (WD repeat domain 35): implicated via orthology, IEA based on WDR35 (Hsa)

Further genes annotated to more specific terms (1):
- Ift140 (intraflagellar transport 140)

Disease: Ellis-Van Creveld syndrome
A syndrome characterized by short limbs, short ribs, postaxial polydactyly, dysplastic nails and teeth, and in many patients congenital cardiac defects that has material basis in homozygous or compound heterozygous mutation in either the EVC or EVC2 gene on chromosome 4p16.2.
Identifier: DOID:12714
Synonyms: Chondroectodermal Dysplasia; chondroectodermal dysplasias; Ellis-Van Creveld dysplasia; EVC; mesoectodermal dysplasia; mesoectodermal dysplasias
Parent terms: is a autosomal recessive disease; is a ectodermal dysplasia; is a osteochondrodysplasia
Child terms with annotated genes: asphyxiating thoracic dystrophy 1 (1)
